Organism: Homo sapiens
Source: miEAA, NPInter mature

microRNAs (1):
hsa-miR-106a-3p

microRNA set: RP11-317N8.5
